Organism: Homo sapiens
Source: ChEA3 tissue library, pancreas
Content: genes co-expressed with the factor in samples of this tissue

Co-expressed genes (300):
ZNF674, HYKK, TCF23, ABHD1, CRX, MORN3, TAF8, TMEM116, NANOG, PAAF1, LRRC74B, EFCAB11, TSPAN10, NPAP1, RHBG, DRAXIN, AC073065.3, CFAP97D1, IDO2, ZNF527, CEACAM22P, ZNF556, C9orf85, MRPS17P1, PLA2G2C,
NPFFR1, RP11-153I24.5, PDE6A, DRC8, PPP5D1P, SLC51A, LYPD5, CCL16, OPHN1, ZC3H8, RPL23AP87, ZNF383, ZNF70, NKAP, PCBD2, ZNF665, SLC52A1, TMEM266, KCNG4, HERC2P8, HERC2P5, METTL2B, C2orf92, BCAS4, ZNF675,
SAG, ZNF891, LYRM4, RP11-111M22.2, BNIP3P28, AP4S1, PSPN, ZBTB8B, POU5F1B, LRRC57, DLEU1, WNT9B, CATIP, CTB-134H23.3, CYP3A43, ASB18, TVP23C, RP4-701O16.5, MYCBPAP, CA5A, GEMIN6, CYP1A2, CYP4F8, TCEANC2, SLC1A6,
RYR3, ZNF716, ATP1A4, HAMP, ZNF557, TPTE2P2, RPLP0P2, CD300LG, TRIM73, KIF6, MAS1, OR7D2, SPATA33, RP11-804M7.1, PLEKHD1, ZBTB8A, DFFB, TSEN2, TVP23A, FAM227A, DNAAF1, PINLYP, ZNF793, C5orf63, GYG2P1,
CCDC30, ZNF766, ETFB, CFAP74, OTOA, ZNF490, RPS6KA5, SYNPO2L, ARSG, AIPL1, ZNF713, KCTD19, SEPTIN7P2, GPALPP1, YAF2, PHKG1, RP11-566K19.12, CRYBB2P1, ADGRD2, CATSPERG, DAND5, AC110926.4, IGHVII-30-43, C12orf76, INGX,
COL28A1, NLRP8, FAM221A, ZNF506, ELOC, MED15P9, IL12RB1, GSTZ1, LRTOMT, SFXN2, ADRA1A, RP11-331G2.6, CTD-2521M24.4, RP11-809N15.3, POU5F2, MPLKIP, L2HGDH, ZNF426, STKLD1, SLC2A11, PTCD1, MEIOC, MOBP, ZNF101, ZNF493,
FRA10AC1, ACBD7, P2RX5-TAX1BP3, CFAP54, IFT22, SPATA31A7, ZNHIT3, ZBTB3, C5AR2, XKR9, MDS2, IFT38, ETFBKMT, HMGB1P39, ZNF714, PCDH11Y, RP11-583F2.1, EFHC1, GPR37L1, ZNF835, C17orf75, TMEM192, AMD1P4, TNFRSF9, PCDHGA6,
ASPA, TYW5, RPL23AP82, CCDC27, FCAR, MTRNR2L3, RP11-346I3.2, FSD2, ABCB5, S100PBP, AL136097.1, TMEM78, SLITRK5, AC004813.1, HYPK, LRRD1, SIGLEC8, KLHL33, XPNPEP3, COLEC12, CEP43, RP11-646I6.3, CCDC122, ZNF19, SPATA17,
SIRT5, NEK5, AF111168.1, ZNF85, C4orf36, CHST12, A1BG, CFAP107, AC012454.4, PIGL, RP11-484L7.2, ENPP6, GUSBP3, METTL6, TCTN1, RNFT2, AC016712.1, LSM8, MTFMT, DOCK8-AS1, REDIC1, COA1, HRH4, MAPKAPK5, ESYT3,
DTWD1, RNF222, CTC-539A10.7, CHRM5, RP11-307A17.2, ZNF169, TTC16, AC105339.1, WDR83, ZNF585A, NEDD4, UQCRHL, ORC6, PSMG4, AC005176.2, ZNF26, DMAC2L, LPO, BORCS8, STAC2, XKR5, PSMD9, YWHAQP5, CYSLTR1, SLC27A5,
UBE3D, HLA-DQA1, MRNIP, PXMP4, PTCHD1, INO80C, CHRNA7, CTCFL, ZNF430, SLC13A4, RP11-570L14.1, RPAIN, SLC25A45, GLIPR1L2, SWSAP1, TRMT10B, NUPR1, CTD-2206N4.4, WDR93, SLC36A3, PDZD7, ATP6V0D2, TAF1L, NIBAN3, SNX22,
ZC3H12D, ZNF234, SCHIP1, SLC24A4, ZNF431, PRSS40A, CTD-2369P2.10, NPHP1, RP11-124D2.7, IHO1, RNF125, ZNF788P, CA6, ADIPOQ, ZNF765, USE1, HDIP1, TAMM41, RP11-483G21.3, SIGLEC10, DHODH, HELB, KRT42P, NXNL2, SLC5A5

Transcription factor: ZNF273 (zinc finger protein 273)
